Organism: Homo sapiens
Source: KEA3, STRING.bind library
Content: physical partners from STRING

Interacting proteins (239):
A1BG-AS1, AARS1, AARS2, AHCTF1, ANAPC1, ANAPC10, ANAPC11, ANAPC13, ANAPC15, ANAPC16, ANAPC2, ANAPC4, ANAPC5, ANAPC7, AP1B1, AP3B1, AP4B1, AURKA, AURKB, AURKC, B9D2, BABAM2, BARD1, BIRC2, BIRC3,
BIRC5, BIRC6, BIRC7, BIRC8, BMI1, BOD1, BRCA1, BRCC3, BUB1, BUB3, CBX2, CBX4, CBX7, CBX8, CCNA1, CCNA2, CCNB1, CCNB2, CCNB3, CCNE1, CCNE2, CCNF, CCNG1, CCNG2, CCNI,
CCNI2, CCNJL, CCNO, CCNP, CDC14A, CDC14B, CDC16, CDC20, CDC20B, CDC23, CDC26, CDC27, CDC42, CDCA5, CDCA8, CDK1, CDK14, CDK15, CDK16, CDK17, CDK18, CDK2, CDK3, CDK4, CDK6,
CENPA, CENPC, CENPE, CENPF, CENPH, CENPI, CENPK, CENPL, CENPM, CENPN, CENPO, CENPP, CENPQ, CENPS, CENPT, CENPU, CKAP5, CLASP1, CLASP2, CLIP1, CLIP4, CUL7, DIAPH3, DSN1, DYNC1H1,
DYNC1I1, DYNC1I2, DYNC1LI1, DYNC1LI2, DYNLL1, DYNLL2, ERCC6L, EZH2, FZR1, IFT25, INCENP, ITGB3BP, KIF11, KIF17, KIF18A, KIF18B, KIF19, KIF22, KIF24, KIF25, KIF2A, KIF2B, KIF2C, KIF6, KIFC1,
KIFC2, KIFC3, KNL1, KNTC1, MAD1L1, MAD2L1, MAD2L2, MAPRE1, MAPRE2, MAPRE3, MIS12, MIS18BP1, NAIP, NCAPD2, NDC80, NDE1, NDEL1, NEK2, NF1, NSL1, NUDC, NUF2, NUP107, NUP133, NUP160,
NUP37, NUP43, NUP85, NUP98, PAFAH1B1, PCGF2, PCGF6, PDS5A, PDS5B, PHC1, PHC2, PHC3, PIDD1, PLK1, PLK2, PLK3, PLK4, PLK5, PMF1, PMF1-BGLAP, PPP1CA, PPP1CB, PPP1CC, PPP2CA, PPP2CB,
PPP2R1A, PPP2R1B, PPP2R5A, PPP2R5B, PPP2R5C, PPP2R5D, PPP2R5E, PTPA, RAD21, RAD21L1, RAE1, RANBP2, RANGAP1, RBX1, RCC2, REC8, RING1, RNF2, RNF222, RNF7, RPS27, RPS27A, SEC13, SGO1, SGO2,
SKA1, SKA2, SKA3, SLC2A13, SMC1A, SMC1B, SMC2, SMC3, SMC4, SMC5, SMC6, SNCG, SPC24, SPC25, SPDL1, STAG1, STAG2, STAG3, TAOK1, TBC1D31, TEN1-CDK3, TTK, UBA52, UBB, UBC,
UBE2C, UBE2D1, UBE2E1, UBE2E2, UBE2E3, UBE2S, WAPL, WDR38, WDR59, XIAP, XPO1, ZW10, ZWILCH, ZWINT

Kinase: BUB1B (BUB1 mitotic checkpoint serine/threonine kinase B)
